# Diffuse Cutaneous Leishmaniasis

Organism: Homo sapiens
Source: Harmonizome dataset DisGeNET Gene-Disease Associations
Set type: disease
Association: gene-disease associations curated from genetic association studies
Measurement: genetic association by data aggregation from genome-wide association and other genetic association studies

Genes (21):
- ABCB5 (ATP binding cassette subfamily B member 5)
- ARG1 (arginase 1)
- CCL2 (C-C motif chemokine ligand 2)
- CCL5 (C-C motif chemokine ligand 5)
- CD200 (CD200 molecule)
- CD274 (CD274 molecule)
- CTLA4 (cytotoxic T-lymphocyte associated protein 4)
- CXCL8 (C-X-C motif chemokine ligand 8)
- GZMB (granzyme B)
- IFNG (interferon gamma)
- IL10 (interleukin 10)
- IL1B (interleukin 1 beta)
- IL4 (interleukin 4)
- IL5 (interleukin 5)
- IL6 (interleukin 6)
- ODC1 (ornithine decarboxylase 1)
- PPARG (peroxisome proliferator activated receptor gamma)
- SOAT1 (sterol O-acyltransferase 1)
- TLR2 (toll like receptor 2)
- TM4SF19 (transmembrane 4 L six family member 19)
- TNF (tumor necrosis factor)

Link: https://www.disgenet.org/browser/0/1/0/C0085311
